central nervous system development
Mus musculus, miEAA, miRPathDB GO Biological process mature

microRNAs (8):
mmu-miR-1949 mmu-miR-874-3p mmu-miR-3080-3p mmu-miR-135b-5p mmu-miR-135a-5p mmu-miR-1948-3p mmu-miR-532-5p mmu-miR-511-5p
